Organism: Xenopus tropicalis
Source: Gene Ontology annotations
Aspect: biological process
Evidence codes: IEA electronic annotation

Genes annotated directly (1):
- cd19 (CD19 molecule): acts upstream of or within, IEA

GO term: B cell proliferation involved in immune response
The expansion of a B cell population by cell division following B cell activation during an immune response.
Identifier: GO:0002322
Parent terms: is a B cell activation involved in immune response; is a B cell proliferation
